Disease: Folate-Responsive Megaloblastic Anemia
Species: Rattus norvegicus
Database: Rat Genome Database disease ontology annotations
Identifier: DOID:9002017
Synonyms: folate level in erythrocytes; MEGAF
Parent terms: is a megaloblastic anemia
Evidence codes: ISO sequence orthology

Genes annotated directly (1):
- Slc19a1 (solute carrier family 19 member 1): ISO from OMIM; ISO from ClinVar PMID:25741868
